Gene set: cacnb2
Organism: Homo sapiens
Source: Harmonizome dataset GeneRIF Biological Term Annotations
Set type: biological term
Association: gene-biological term associations from literature-supported statements describing functions of genes
Measurement: association by literature curation
calcium channel, voltage-dependent, beta 2 subunit. This gene encodes a subunit of a voltage-dependent calcium channel protein that is a member of the voltage-gated calcium channel superfamily. The gene product was originally identified as an antigen target in Lambert-Eaton myasthenic syndrome, an autoimmune disorder. Mutations in this gene are associated with Brugada syndrome. Alternatively spliced variants encoding different isoforms have been described. [provided by RefSeq, Feb 2013] (NCBI Entrez Gene Database, 783)

Genes (6):
- CACNA2D1 (calcium voltage-gated channel auxiliary subunit alpha2delta 1)
- CACNB2 (calcium voltage-gated channel auxiliary subunit beta 2)
- CYP17A1 (cytochrome P450 family 17 subfamily A member 1)
- MOV10 (Mov10 RNA helicase)
- PLEKHA7 (pleckstrin homology domain containing A7)
- SCN5A (sodium voltage-gated channel alpha subunit 5)
